GO term: unmodified histone reader activity
Species: Macaca mulatta
Database: Gene Ontology annotations
Description: A histone reader that specifically binds either to an unmodified histone.
Identifier: GO:0140063
Parent terms: is a histone reader activity
Aspect: molecular function
Evidence codes: IEA electronic annotation

Genes annotated directly (1):
- BRD1 (bromodomain containing 1): enables, IEA
